Organism: Oryza sativa
Source: Plant Cell Marker DataBase (part 2 of 3)
Tissue: leaf

Markers, scrna-seq evidence, continued:
LOC_Os01g67560, LOC_Os04g42380, LOC_Os08g28710, LOC_Os03g03020, LOC_Os05g05780, LOC_Os12g38010, LOC_Os10g31850, LOC_Os10g33800, LOC_Os05g11900, LOC_Os07g43240, LOC_Os03g40410, LOC_Os08g43210, LOC_Os03g21940, LOC_Os01g25610, LOC_Os05g04620, LOC_Os08g10608, LOC_Os07g31370, LOC_Os01g59950, LOC_Os03g06620, LOC_Os05g34710, LOC_Os04g55920, LOC_Os11g29140, LOC_Os04g52180, LOC_Os02g57200, LOC_Os01g50910,
LOC_Os03g17310, LOC_Os05g25770, LOC_Os01g21120, LOC_Os01g20730, LOC_Os02g50710, LOC_Os05g44100, LOC_Os10g06130, LOC_Os07g41460, LOC_Os06g21340, LOC_Os03g29240, LOC_Os12g30030, LOC_Os12g10710, LOC_Os12g02300, LOC_Os03g14900, LOC_Os01g14510, LOC_Os02g52300, LOC_Os07g41360, LOC_Os09g38030, LOC_Os02g01140, LOC_Os03g06630, LOC_Os11g13980, LOC_Os03g06250, LOC_Os06g05550, LOC_Os04g16734, LOC_Os05g06460,
LOC_Os06g50600, LOC_Os04g55670, LOC_Os09g29310, LOC_Os02g34270, LOC_Os01g50040, LOC_Os06g10050, LOC_Os08g44270, LOC_Os12g33120, LOC_Os09g28850, LOC_Os06g06780, LOC_Os03g13450, LOC_Os12g42060, LOC_Os01g15770, LOC_Os02g07060, LOC_Os04g44610, LOC_Os01g73160, LOC_Os05g32310, LOC_Os12g42200, LOC_Os04g08320, LOC_Os01g58730, LOC_Os02g18550, LOC_Os04g59494, LOC_Os04g38870, LOC_Os06g11260, LOC_Os05g49170,
LOC_Os03g13760, LOC_Os03g52410, LOC_Os06g11290, LOC_Os03g03890, LOC_Os01g16890, LOC_Os02g53330, LOC_Os05g43174, LOC_Os02g42290, LOC_Os07g03820, LOC_Os03g60390, LOC_Os06g02370, LOC_Os12g36060, LOC_Os01g71010, LOC_Os07g29360, LOC_Os10g41470, LOC_Os03g19500, LOC_Os03g04710, LOC_Os03g20760, LOC_Os03g54920, LOC_Os02g05330, LOC_Os06g36740, LOC_Os03g14450, LOC_Os02g52430, LOC_Os01g46750, LOC_Os02g40000,
LOC_Os02g32760, LOC_Os03g21030, LOC_Os01g42510, LOC_Os01g51220, LOC_Os08g02690, LOC_Os12g32760, LOC_Os04g49980, LOC_Os06g50920, LOC_Os05g49180, LOC_Os11g41990, LOC_Os10g26610, LOC_Os12g39370, LOC_Os06g13680, LOC_Os10g21352, LOC_Os03g11360, LOC_Os08g44930, LOC_Os07g44330, LOC_Os03g14180, LOC_Os06g37020, LOC_Os05g08860, LOC_Os01g22352, LOC_Os09g16910, LOC_Os02g01730, LOC_Os06g39912, LOC_Os06g45140,
LOC_Os01g71624, LOC_Os04g45730, LOC_Os12g06030, LOC_Os06g10170, LOC_Os06g49530, LOC_Os05g24601, LOC_Os03g03660, LOC_Os08g39350, LOC_Os02g03580, LOC_Os01g55590, LOC_Os04g35090, LOC_Os09g07920, LOC_Os01g55190, LOC_Os03g60260, LOC_Os06g42060, LOC_Os04g03884, LOC_Os12g38150, LOC_Os03g16874, LOC_Os07g33780, LOC_Os03g53590, LOC_Os10g11260, LOC_Os09g31970, LOC_Os04g51780, LOC_Os03g01910, LOC_Os04g56690,
LOC_Os02g36990, LOC_Os02g39200, LOC_Os08g16480, LOC_Os11g02424, LOC_Os02g35329, LOC_Os01g40570, LOC_Os02g07980, LOC_Os07g07350, LOC_Os01g18050, LOC_Os10g32770, LOC_Os07g44180, LOC_Os11g07670, LOC_Os04g57140, LOC_Os09g27260, LOC_Os04g57200, LOC_Os06g49780, LOC_Os02g48660, LOC_Os11g32280, LOC_Os05g33514, LOC_Os09g12600, LOC_Os02g29340, LOC_Os01g58580, LOC_Os03g57854, LOC_Os06g07630, LOC_Os04g38450,
LOC_Os03g14250, LOC_Os04g52450, LOC_Os01g22510, LOC_Os05g48500, LOC_Os01g51140, LOC_Os03g09280, LOC_Os08g25734, LOC_Os09g26780, LOC_Os09g33950, LOC_Os02g35480, LOC_Os09g11250, LOC_Os01g55030, LOC_Os01g21560, LOC_Os02g43430, LOC_Os05g24650, LOC_Os04g50216, LOC_Os01g19020, LOC_Os02g37030, LOC_Os06g45660, LOC_Os07g39070, LOC_Os07g41790, LOC_Os04g45020, LOC_Os01g46290, LOC_Os01g59690, LOC_Os09g27970,
LOC_Os11g05562, LOC_Os08g04240, LOC_Os01g40290, LOC_Os04g41340, LOC_Os06g49880, LOC_Os01g52230, LOC_Os11g31650, LOC_Os01g05090, LOC_Os02g55300, LOC_Os04g39040, LOC_Os03g31300, LOC_Os08g44290, LOC_Os01g54620, LOC_Os08g23440, LOC_Os03g60360, LOC_Os04g45920, LOC_Os05g02250, LOC_Os06g46570, LOC_Os05g23700, LOC_Os07g42650, LOC_Os03g61360, LOC_Os02g56990, LOC_Os08g04090, LOC_Os08g20680, LOC_Os01g56200,
LOC_Os06g50350, LOC_Os08g33540, LOC_Os10g17260, LOC_Os04g34370, LOC_Os01g22870, LOC_Os05g10930, LOC_Os12g08550, LOC_Os02g07160, LOC_Os03g63930, LOC_Os04g47120, LOC_Os01g15000, LOC_Os01g07240, LOC_Os04g51830, LOC_Os01g69950, LOC_Os04g40980, LOC_Os01g56220, LOC_Os12g36210, LOC_Os09g06770, LOC_Os02g33450, LOC_Os02g09420, LOC_Os02g37940, LOC_Os05g44770, LOC_Os05g27780, LOC_Os04g38480, LOC_Os01g16140,
LOC_Os07g46170, LOC_Os03g03820, LOC_Os09g26400, LOC_Os09g32330, LOC_Os02g02960, LOC_Os05g43360, LOC_Os11g34450, LOC_Os02g11840, LOC_Os06g50050, LOC_Os02g56920, LOC_Os02g31867, LOC_Os11g38040, LOC_Os04g33870, LOC_Os11g48070, LOC_Os03g06139, LOC_Os01g18170, LOC_Os04g49680, LOC_Os01g39000, LOC_Os12g07150, LOC_Os06g43860, LOC_Os03g07290, LOC_Os06g19730, LOC_Os03g08390, LOC_Os01g10640, LOC_Os05g33040,
LOC_Os02g08540, LOC_Os03g48480, LOC_Os01g02020, LOC_Os01g42380, LOC_Os07g37750, LOC_Os03g42464, LOC_Os01g16210, LOC_Os03g48830, LOC_Os12g41250, LOC_Os11g02820, LOC_Os04g32030, LOC_Os05g48750, LOC_Os09g04710, LOC_Os06g40720, LOC_Os11g47510, LOC_Os03g52450, LOC_Os06g23274, LOC_Os08g41810, LOC_Os06g14620, LOC_Os02g14480, LOC_Os02g15610, LOC_Os07g14270, LOC_Os02g50110, LOC_Os06g32980, LOC_Os09g26730,
LOC_Os09g17620, LOC_Os05g38740, LOC_Os04g51710, LOC_Os12g42370, LOC_Os03g06840, LOC_Os05g39770, LOC_Os12g35320, LOC_Os02g56940, LOC_Os06g38115, LOC_Os03g03770, LOC_Os01g05840, LOC_Os07g49114, LOC_Os07g43800, LOC_Os01g73970, LOC_Os12g18880, LOC_Os10g38630, LOC_Os11g48030, LOC_Os03g53400, LOC_Os02g50960, LOC_Os01g57570, LOC_Os01g47340, LOC_Os01g58290, LOC_Os10g28350, LOC_Os03g61280, LOC_Os02g02700,
LOC_Os08g15500, LOC_Os10g37240, LOC_Os06g50420, LOC_Os03g45619, LOC_Os01g17170, LOC_Os08g43490, LOC_Os01g07530, LOC_Os03g18420, LOC_Os07g37850, LOC_Os05g49370, LOC_Os10g03440, LOC_Os04g45090, LOC_Os03g13300, LOC_Os01g66240, LOC_Os01g49770, LOC_Os01g61680, LOC_Os05g33880, LOC_Os06g46970, LOC_Os01g43250, LOC_Os03g30430, LOC_Os01g34480, LOC_Os11g03760, LOC_Os02g03700, LOC_Os05g20050, LOC_Os11g42550,
LOC_Os02g45820, LOC_Os04g31010, LOC_Os05g25850, LOC_Os02g31080, LOC_Os06g45350, LOC_Os03g51700, LOC_Os08g42390, LOC_Os05g50190, LOC_Os07g14280, LOC_Os04g46880, LOC_Os04g37430, LOC_Os12g02420, LOC_Os12g43350, LOC_Os10g40480, LOC_Os07g07550, LOC_Os05g03630, LOC_Os09g28060, LOC_Os07g08460, LOC_Os10g39420, LOC_Os02g27220, LOC_Os09g34960, LOC_Os10g03850, LOC_Os09g27860, LOC_Os11g09979, LOC_Os08g37350,
LOC_Os02g58560, LOC_Os02g13060, LOC_Os05g02410, LOC_Os03g52840, LOC_Os03g54900, LOC_Os06g17390, LOC_Os10g33540, LOC_Os02g38140, LOC_Os03g59470, LOC_Os09g35880, LOC_Os05g33360, LOC_Os07g28850, LOC_Os12g42980, LOC_Os10g38080, LOC_Os05g41620, LOC_Os07g44790, LOC_Os04g42340, LOC_Os07g26690, LOC_Os03g46390, LOC_Os10g25830, LOC_Os02g56680, LOC_Os01g63250, LOC_Os02g26814, LOC_Os11g05290, LOC_Os02g20940,
LOC_Os09g33986, LOC_Os06g45380, LOC_Os07g10720, LOC_Os05g47730, LOC_Os08g42040, LOC_Os07g40940, LOC_Os08g43560, LOC_Os10g35060, LOC_Os07g46350, LOC_Os06g50300, LOC_Os01g02334, LOC_Os12g44380, LOC_Os10g42690, LOC_Os05g39310, LOC_Os05g04680, LOC_Os06g19444, LOC_Os03g04870, LOC_Os02g56960, LOC_Os09g20010, LOC_Os02g22160, LOC_Os03g61150, LOC_Os07g01904, LOC_Os05g30510, LOC_Os03g60090, LOC_Os06g10160,
LOC_Os04g58800, LOC_Os01g33204, LOC_Os12g02370, LOC_Os03g60509, LOC_Os07g44710, LOC_Os01g50960, LOC_Os05g14880, LOC_Os07g36130, LOC_Os05g41060, LOC_Os11g30560, LOC_Os02g36890, LOC_Os02g35500, LOC_Os03g51390, LOC_Os08g10020, LOC_Os06g12560, LOC_Os03g47800, LOC_Os05g11780, LOC_Os05g01490, LOC_Os06g46930, LOC_Os03g55820, LOC_Os10g38740, LOC_Os08g45140, LOC_Os02g30624, LOC_Os03g12710, LOC_Os04g33110,
LOC_Os08g34150, LOC_Os04g49160, LOC_Os08g06885, LOC_Os11g26850, LOC_Os10g33290, LOC_Os04g41570, LOC_Os03g44740, LOC_Os11g34940, LOC_Os02g52270, LOC_Os11g41130, LOC_Os02g07920, LOC_Os11g04670, LOC_Os04g37770, LOC_Os10g05970, LOC_Os10g36660, LOC_Os02g48964, LOC_Os06g44910, LOC_Os02g39630, LOC_Os01g52690, LOC_Os10g38140, LOC_Os08g08200, LOC_Os01g61440, LOC_Os07g23970, LOC_Os09g38130, LOC_Os05g27950,
LOC_Os09g30438, LOC_Os08g14460, LOC_Os02g18090, LOC_Os01g05150, LOC_Os03g43430, LOC_Os03g06850, LOC_Os07g12830, LOC_Os12g08280, LOC_Os01g58000, LOC_Os01g63060, LOC_Os02g57150, LOC_Os06g39590, LOC_Os04g02900, LOC_Os07g44620, LOC_Os02g10810, LOC_Os01g60660, LOC_Os05g50180, LOC_Os03g07380, LOC_Os06g03514, LOC_Os01g03710, LOC_Os07g38840, LOC_Os06g50330, LOC_Os09g20990, LOC_Os03g25330, LOC_Os11g07916,
LOC_Os01g36070, LOC_Os10g28360, LOC_Os11g05110, LOC_Os04g37760, LOC_Os03g63940, LOC_Os08g44340, LOC_Os03g64010, LOC_Os04g42270, LOC_Os03g32270, LOC_Os04g54230, LOC_Os12g33090, LOC_Os12g13674, LOC_Os09g36450, LOC_Os07g48710, LOC_Os05g38720, LOC_Os04g41500, LOC_Os05g11010, LOC_Os05g45410, LOC_Os11g19290, LOC_Os02g06890, LOC_Os04g03164, LOC_Os01g18080, LOC_Os01g52030, LOC_Os06g07580, LOC_Os10g39920,
LOC_Os12g04440, LOC_Os12g03500, LOC_Os02g51790, LOC_Os05g43870, LOC_Os05g39400, LOC_Os08g16830, LOC_Os01g70160, LOC_Os03g53860, LOC_Os08g29660, LOC_Os07g41370, LOC_Os11g47809, LOC_Os03g11960, LOC_Os02g56840, LOC_Os01g52260, LOC_Os03g02780, LOC_Os04g35200, LOC_Os03g61340, LOC_Os05g02020, LOC_Os12g03730, LOC_Os08g10450, LOC_Os12g09089, LOC_Os01g01970, LOC_Os03g05160, LOC_Os01g38480, LOC_Os02g44090,
LOC_Os08g04630, LOC_Os03g22720, LOC_Os09g25900, LOC_Os07g27790, LOC_Os05g23130, LOC_Os10g14180, LOC_Os05g32110, LOC_Os03g12879, LOC_Os01g49190, LOC_Os11g41150, LOC_Os09g32760, LOC_Os12g05430, LOC_Os01g61710, LOC_Os06g43620, LOC_Os09g03090, LOC_Os01g54920, LOC_Os01g17190, LOC_Os03g56250, LOC_Os05g03040, LOC_Os02g44990, LOC_Os03g16470, LOC_Os04g57720, LOC_Os08g37760, LOC_Os05g06490, LOC_Os09g04160,
LOC_Os03g24060, LOC_Os01g10490, LOC_Os10g05750, LOC_Os05g45270, LOC_Os01g50760, LOC_Os02g40810, LOC_Os07g36090, LOC_Os08g04370, LOC_Os01g66280, LOC_Os04g47260, LOC_Os07g44140, LOC_Os08g09010, LOC_Os01g09770, LOC_Os04g10400, LOC_Os02g34650, LOC_Os06g46980, LOC_Os01g59160, LOC_Os01g53990, LOC_Os03g50560, LOC_Os12g13550, LOC_Os06g22960, LOC_Os09g21740, LOC_Os01g61030, LOC_Os10g38580, LOC_Os05g32660,
LOC_Os05g48410, LOC_Os05g45020, LOC_Os03g42130, LOC_Os06g50930, LOC_Os06g43850, LOC_Os07g39850, LOC_Os01g13210, LOC_Os05g46430, LOC_Os10g17489, LOC_Os10g37500, LOC_Os03g14540, LOC_Os03g55280, LOC_Os04g40510, LOC_Os08g42570, LOC_Os04g52390, LOC_Os01g61814, LOC_Os01g05490, LOC_Os08g43130, LOC_Os08g09320, LOC_Os08g27850, LOC_Os10g39810, LOC_Os09g26340, LOC_Os01g57740, LOC_Os09g27690, LOC_Os03g60580,
LOC_Os01g70170, LOC_Os05g03820, LOC_Os02g02750, LOC_Os12g42860, LOC_Os11g05860, LOC_Os12g43750, LOC_Os02g54600, LOC_Os10g42830, LOC_Os03g20170, LOC_Os05g33260, LOC_Os01g47400, LOC_Os01g50200, LOC_Os08g06140, LOC_Os02g21040, LOC_Os01g19840, LOC_Os04g47410, LOC_Os07g32420, LOC_Os08g08110, LOC_Os05g41210, LOC_Os06g17070, LOC_Os10g43050, LOC_Os12g39310, LOC_Os06g05740, LOC_Os12g07220, LOC_Os06g35410,
LOC_Os03g60740, LOC_Os05g39720, LOC_Os02g53410, LOC_Os02g51710, LOC_Os07g43970, LOC_Os07g47620, LOC_Os10g40780, LOC_Os04g43440, LOC_Os08g37790, LOC_Os07g07580, LOC_Os04g54300, LOC_Os09g35810, LOC_Os01g74350, LOC_Os02g50130, LOC_Os08g24420, LOC_Os07g09450, LOC_Os11g27540, LOC_Os01g57960, LOC_Os03g50480, LOC_Os04g41160, LOC_Os04g46160, LOC_Os08g32850, LOC_Os03g18600, LOC_Os08g37800, LOC_Os01g61080,
LOC_Os09g38540, LOC_Os03g05290, LOC_Os03g60720, LOC_Os01g63210, LOC_Os08g18110, LOC_Os03g19290, LOC_Os03g49210, LOC_Os02g02320, LOC_Os09g20460, LOC_Os02g07410, LOC_Os08g34640, LOC_Os04g54240, LOC_Os01g69850, LOC_Os05g09280, LOC_Os09g31080, LOC_Os02g56480, LOC_Os03g17450, LOC_Os05g50480, LOC_Os05g27340, LOC_Os03g05260, LOC_Os03g40670, LOC_Os01g09670, LOC_Os11g37890, LOC_Os03g10860, LOC_Os03g50940,
LOC_Os12g06410, LOC_Os11g42790, LOC_Os12g37870, LOC_Os12g34054, LOC_Os09g32169, LOC_Os07g31490, LOC_Os02g34510, LOC_Os01g54340, LOC_Os12g02250, LOC_Os03g39710, LOC_Os03g61680, LOC_Os01g62880, LOC_Os01g69050, LOC_Os03g26820, LOC_Os09g33800, LOC_Os07g16040, LOC_Os03g01530, LOC_Os07g06830, LOC_Os02g26660, LOC_Os10g38110, LOC_Os01g64520, LOC_Os02g10220, LOC_Os03g28420, LOC_Os04g46020, LOC_Os03g59360,
LOC_Os03g15110, LOC_Os06g50679, LOC_Os01g73300, LOC_Os01g64700, LOC_Os01g63690, LOC_Os08g44460, LOC_Os03g04370, LOC_Os03g52390, LOC_Os07g31380, LOC_Os01g49710, LOC_Os05g03150, LOC_Os08g40580, LOC_Os04g36790, LOC_Os05g34680, LOC_Os02g10070, LOC_Os05g08414, LOC_Os09g32520, LOC_Os12g09640, LOC_Os01g69110, LOC_Os01g71200, LOC_Os05g51754, LOC_Os02g52880, LOC_Os02g53040, LOC_Os03g46490, LOC_Os06g15620,
LOC_Os03g64320, LOC_Os03g19960, LOC_Os05g45220, LOC_Os06g11130, LOC_Os05g41610, LOC_Os08g25080, LOC_Os04g52090, LOC_Os02g48610, LOC_Os07g07440, LOC_Os11g24060, LOC_Os07g45090, LOC_Os02g26700, LOC_Os06g07140, LOC_Os01g57968, LOC_Os06g44250, LOC_Os03g53900, LOC_Os03g07360, LOC_Os03g22810, LOC_Os05g45840, LOC_Os07g06850, LOC_Os08g40500, LOC_Os01g47070, LOC_Os02g27030, LOC_Os12g08260, LOC_Os11g43320,
LOC_Os02g50860, LOC_Os07g08970, LOC_Os05g38880, LOC_Os06g31090, LOC_Os08g16930, LOC_Os02g42000, LOC_Os08g29530, LOC_Os03g18590, LOC_Os06g43650, LOC_Os10g05980, LOC_Os02g50210, LOC_Os09g28750, LOC_Os02g09240, LOC_Os03g02380, LOC_Os04g52479, LOC_Os01g67040, LOC_Os03g60780, LOC_Os03g59225, LOC_Os11g47520, LOC_Os02g35770, LOC_Os08g02400, LOC_Os02g10290, LOC_Os03g63450, LOC_Os03g08280, LOC_Os09g36860,
LOC_Os06g16290, LOC_Os02g34250, LOC_Os04g23580, LOC_Os03g07800, LOC_Os03g03600, LOC_Os04g57440, LOC_Os10g34540, LOC_Os01g43070, LOC_Os02g50790, LOC_Os01g44120, LOC_Os03g47770, LOC_Os11g29500, LOC_Os08g33640, LOC_Os01g58020, LOC_Os01g02200, LOC_Os03g55630, LOC_Os05g28520, LOC_Os11g38959, LOC_Os06g36700, LOC_Os03g08754, LOC_Os05g08570, LOC_Os01g01307, LOC_Os03g56460, LOC_Os03g62340, LOC_Os12g43950,
LOC_Os07g48244, LOC_Os02g40784, LOC_Os02g07930, LOC_Os11g03970, LOC_Os06g05880, LOC_Os01g46970, LOC_Os01g37960, LOC_Os02g49230, LOC_Os05g07300, LOC_Os01g16350, LOC_Os02g28980, LOC_Os05g37330, LOC_Os07g23570, LOC_Os12g38110, LOC_Os01g19400, LOC_Os04g01740, LOC_Os12g40760, LOC_Os07g16364, LOC_Os04g53240, LOC_Os03g26910, LOC_Os01g09220, LOC_Os02g01250, LOC_Os11g38870, LOC_Os07g38230, LOC_Os09g35780,
LOC_Os01g53240, LOC_Os05g40410, LOC_Os01g72610, LOC_Os02g45420, LOC_Os09g33559, LOC_Os10g40570, LOC_Os11g42989, LOC_Os12g37850, LOC_Os05g01760, LOC_Os10g32680, LOC_Os02g54080, LOC_Os03g53270, LOC_Os03g17470, LOC_Os01g42520, LOC_Os01g58400, LOC_Os01g65094, LOC_Os09g26420, LOC_Os05g01940, LOC_Os03g19890, LOC_Os04g33830, LOC_Os07g43510, LOC_Os03g52680, LOC_Os01g69920, LOC_Os02g32970, LOC_Os08g36920,
LOC_Os03g48300, LOC_Os02g57040, LOC_Os12g07710, LOC_Os03g08630, LOC_Os03g53910, LOC_Os08g06210, LOC_Os02g39720, LOC_Os03g61990, LOC_Os11g14010, LOC_Os06g06470, LOC_Os03g20120, LOC_Os09g34850, LOC_Os04g33990, LOC_Os04g36859, LOC_Os01g42030, LOC_Os09g25090, LOC_Os05g24550, LOC_Os01g71210, LOC_Os01g03750, LOC_Os08g29520, LOC_Os03g58150, LOC_Os03g20180, LOC_Os09g05020, LOC_Os07g07340, LOC_Os02g42350,
LOC_Os10g43040, LOC_Os03g12890, LOC_Os01g05610, LOC_Os02g43020, LOC_Os04g35570, LOC_Os05g37390, LOC_Os03g20949, LOC_Os03g19380, LOC_Os07g29640, LOC_Os02g37254, LOC_Os01g40070, LOC_Os03g10210, LOC_Os02g54980, LOC_Os01g55020, LOC_Os09g33790, LOC_Os11g01340, LOC_Os03g08730, LOC_Os11g47580, LOC_Os07g13834, LOC_Os11g30290, LOC_Os07g02880, LOC_Os07g36190, LOC_Os01g11460, LOC_Os04g48840, LOC_Os02g42314,
LOC_Os05g09490, LOC_Os07g47290, LOC_Os07g42370, LOC_Os10g26150, LOC_Os06g04169, LOC_Os01g27020, LOC_Os02g02780, LOC_Os02g33180, LOC_Os01g38580, LOC_Os10g28610, LOC_Os05g12040, LOC_Os01g74250, LOC_Os04g44300, LOC_Os01g65090, LOC_Os10g25780, LOC_Os03g51010, LOC_Os01g21250, LOC_Os06g07830, LOC_Os11g03910, LOC_Os01g04800, LOC_Os09g37020, LOC_Os04g40630, LOC_Os01g47660, LOC_Os02g52290, LOC_Os12g38930,
LOC_Os07g36490, LOC_Os08g43320, LOC_Os01g42880, LOC_Os01g64860, LOC_Os04g44830, LOC_Os02g40260, LOC_Os05g38000, LOC_Os11g09280, LOC_Os01g50100, LOC_Os03g18220, LOC_Os05g07790, LOC_Os01g53450, LOC_Os01g07310, LOC_Os01g25560, LOC_Os11g11100, LOC_Os01g42370, LOC_Os06g08170, LOC_Os09g32510, LOC_Os08g43640, LOC_Os02g08440, LOC_Os10g11060, LOC_Os04g58890, LOC_Os01g13770, LOC_Os04g16874, LOC_Os05g50720,
LOC_Os03g06570, LOC_Os04g46440, LOC_Os03g40930, LOC_Os01g46070, LOC_Os01g08090, LOC_Os07g04690, LOC_Os09g25290, LOC_Os04g45130, LOC_Os02g56300, LOC_Os03g51140, LOC_Os01g74200, LOC_Os09g20220, LOC_Os07g47340, LOC_Os10g36170, LOC_Os06g39260, LOC_Os09g25720, LOC_Os07g41070, LOC_Os08g37320, LOC_Os02g09890, LOC_Os05g30900, LOC_Os03g61960, LOC_Os02g17304, LOC_Os08g37630, LOC_Os10g30850, LOC_Os09g25490,
LOC_Os11g06340, LOC_Os04g21710, LOC_Os02g40820, LOC_Os02g44540, LOC_Os11g14140, LOC_Os07g47990, LOC_Os06g41120, LOC_Os11g26780, LOC_Os01g48690, LOC_Os03g64050, LOC_Os08g01310, LOC_Os07g07680, LOC_Os12g04934, LOC_Os05g35110, LOC_Os07g46852, LOC_Os02g41630, LOC_Os03g17120, LOC_Os07g38730, LOC_Os08g15322, LOC_Os09g39410, LOC_Os02g07790, LOC_Os09g23620, LOC_Os02g57810, LOC_Os07g48570, LOC_Os03g09220,
LOC_Os03g07570, LOC_Os07g42200, LOC_Os07g32380, LOC_Os03g50160, LOC_Os06g45500, LOC_Os01g73770, LOC_Os09g37006, LOC_Os03g31679, LOC_Os01g05900, LOC_Os08g30370, LOC_Os03g15780, LOC_Os04g41560, LOC_Os09g37330, LOC_Os12g38140, LOC_Os02g11050, LOC_Os03g29460, LOC_Os06g07000, LOC_Os06g05400, LOC_Os03g22510, LOC_Os05g33050, LOC_Os05g02310, LOC_Os03g60570, LOC_Os05g09580, LOC_Os01g18100, LOC_Os11g47760,
LOC_Os05g38460, LOC_Os06g45510, LOC_Os03g61090, LOC_Os01g58024, LOC_Os06g11800, LOC_Os03g39610, LOC_Os03g22330, LOC_Os11g37640, LOC_Os08g30554, LOC_Os01g62190, LOC_Os07g14850, LOC_Os06g43900, LOC_Os04g24170, LOC_Os07g05620, LOC_Os04g35380, LOC_Os07g06590, LOC_Os07g08770, LOC_Os11g02389, LOC_Os10g16974, LOC_Os02g28220, LOC_Os07g02850, LOC_Os03g11990, LOC_Os03g18820, LOC_Os03g49620, LOC_Os06g05650,
LOC_Os04g36760, LOC_Os07g10256, LOC_Os02g37490, LOC_Os02g53060, LOC_Os06g42790, LOC_Os03g18580, LOC_Os09g10930, LOC_Os02g32469, LOC_Os04g43760, LOC_Os06g09600, LOC_Os09g30340, LOC_Os02g02690, LOC_Os05g46720, LOC_Os11g08380, LOC_Os01g47770, LOC_Os09g35670, LOC_Os01g03760, LOC_Os05g09704, LOC_Os04g55640, LOC_Os12g08230, LOC_Os11g44310, LOC_Os03g52690, LOC_Os01g40470, LOC_Os03g05200, LOC_Os11g08300,
LOC_Os02g42700, LOC_Os04g58055, LOC_Os03g26450, LOC_Os01g02900, LOC_Os10g42250, LOC_Os11g05494, LOC_Os01g09620, LOC_Os02g48710, LOC_Os12g07670, LOC_Os08g42000, LOC_Os03g56190, LOC_Os04g38885, LOC_Os03g04080, LOC_Os06g12690, LOC_Os01g53920, LOC_Os11g13670, LOC_Os01g29804, LOC_Os12g29340, LOC_Os01g17390, LOC_Os03g46060, LOC_Os01g09120, LOC_Os06g05930, LOC_Os02g07200, LOC_Os03g17140, LOC_Os03g61200,
LOC_Os07g12390, LOC_Os02g01332, LOC_Os01g39860, LOC_Os03g26860, LOC_Os01g70950, LOC_Os09g02530, LOC_Os06g22870, LOC_Os09g22440, LOC_Os09g26160, LOC_Os08g42640, LOC_Os02g57180, LOC_Os01g49900, LOC_Os02g47970, LOC_Os01g56470, LOC_Os05g09740, LOC_Os04g55290, LOC_Os02g48670, LOC_Os03g06240, LOC_Os03g50590, LOC_Os04g55960, LOC_Os02g09780, LOC_Os07g43290, LOC_Os03g37864, LOC_Os11g32480, LOC_Os01g13950,
LOC_Os01g03144, LOC_Os04g51580, LOC_Os01g74520, LOC_Os01g41900, LOC_Os08g01370, LOC_Os02g57190, LOC_Os02g33770, LOC_Os12g37410, LOC_Os09g27070, LOC_Os09g39740, LOC_Os05g16630, LOC_Os07g39590, LOC_Os07g39470, LOC_Os02g55610, LOC_Os05g36280, LOC_Os01g71262, LOC_Os02g43010, LOC_Os06g02440, LOC_Os09g23350, LOC_Os07g38760, LOC_Os07g41280, LOC_Os10g20250, LOC_Os09g37100, LOC_Os01g23590, LOC_Os07g10610,
LOC_Os06g50030, LOC_Os09g36990, LOC_Os09g33500, LOC_Os09g02170, LOC_Os02g07230, LOC_Os12g29550, LOC_Os07g41680, LOC_Os07g37250, LOC_Os03g25790, LOC_Os03g03334, LOC_Os10g03855, LOC_Os01g54890, LOC_Os04g40850, LOC_Os01g48444, LOC_Os02g48900, LOC_Os10g37100, LOC_Os04g36700, LOC_Os01g53520, LOC_Os10g21266, LOC_Os02g07110, LOC_Os12g40115, LOC_Os02g43590, LOC_Os05g03590, LOC_Os06g47860, LOC_Os01g45700,
LOC_Os07g29794, LOC_Os03g50290, LOC_Os02g27760, LOC_Os10g40360, LOC_Os06g30950, LOC_Os11g13570, LOC_Os09g35970, LOC_Os02g02940, LOC_Os06g48960, LOC_Os09g10760, LOC_Os02g46220, LOC_Os02g38980, LOC_Os04g49510, LOC_Os03g29180, LOC_Os10g20470, LOC_Os06g04220, LOC_Os09g37012, LOC_Os05g27940, LOC_Os01g53680, LOC_Os09g37230, LOC_Os04g01250, LOC_Os02g40840, LOC_Os09g31000, LOC_Os05g42010, LOC_Os03g58110,
LOC_Os03g63430, LOC_Os10g36350, LOC_Os01g15110, LOC_Os01g03730, LOC_Os03g59300, LOC_Os06g49980, LOC_Os06g08670, LOC_Os01g43550, LOC_Os09g39960, LOC_Os06g43680, LOC_Os07g42280, LOC_Os02g45344, LOC_Os01g65380, LOC_Os05g33380, LOC_Os08g13280, LOC_Os03g48110, LOC_Os06g50040, LOC_Os01g50820, LOC_Os02g45870, LOC_Os03g20860, LOC_Os08g06100, LOC_Os01g59440, LOC_Os03g03420, LOC_Os11g40100, LOC_Os02g42600,
LOC_Os12g02340, LOC_Os06g07130, LOC_Os12g41210, LOC_Os12g07050, LOC_Os12g14080, LOC_Os03g63950, LOC_Os09g31200, LOC_Os01g69870, LOC_Os06g45670, LOC_Os02g43850, LOC_Os01g56310, LOC_Os09g39380, LOC_Os05g02890, LOC_Os08g34790, LOC_Os09g32730, LOC_Os08g34210, LOC_Os06g02510, LOC_Os07g14150, LOC_Os12g17830, LOC_Os08g34290, LOC_Os08g04390, LOC_Os03g50355, LOC_Os02g32450, LOC_Os08g13350, LOC_Os02g38300,
LOC_Os11g05660, LOC_Os01g53350, LOC_Os10g41580, LOC_Os08g30790, LOC_Os06g01670, LOC_Os02g10470, LOC_Os05g07040, LOC_Os05g11120, LOC_Os02g48140, LOC_Os03g59450, LOC_Os02g15900, LOC_Os01g34560, LOC_Os10g34020, LOC_Os10g06000, LOC_Os04g55860, LOC_Os12g06510, LOC_Os05g43040, LOC_Os03g03460, LOC_Os03g45779, LOC_Os02g50570, LOC_Os04g57330, LOC_Os10g39520, LOC_Os05g02780, LOC_Os04g52020, LOC_Os03g47280,
LOC_Os05g13520, LOC_Os05g08920, LOC_Os05g31620, LOC_Os04g39240, LOC_Os01g22520, LOC_Os10g21310, LOC_Os09g28910, LOC_Os03g37984, LOC_Os02g14890, LOC_Os06g04889, LOC_Os01g04380, LOC_Os01g55830, LOC_Os02g33710, LOC_Os09g39500, LOC_Os02g58080, LOC_Os03g12630, LOC_Os08g36410, LOC_Os07g25430, LOC_Os01g19800, LOC_Os05g42330, LOC_Os06g19070, LOC_Os06g09240, LOC_Os02g17640, LOC_Os11g03380, LOC_Os10g42540,
LOC_Os03g25400, LOC_Os05g49020, LOC_Os08g31410, LOC_Os11g40510, LOC_Os07g05830, LOC_Os08g37140, LOC_Os05g41450, LOC_Os07g02440, LOC_Os05g47980, LOC_Os04g32550, LOC_Os09g27744, LOC_Os11g26190, LOC_Os11g38650, LOC_Os02g34560, LOC_Os04g35250, LOC_Os07g28400, LOC_Os11g41140, LOC_Os08g40620, LOC_Os01g01650, LOC_Os06g44610, LOC_Os11g16924, LOC_Os06g50830, LOC_Os05g07640, LOC_Os02g33060, LOC_Os02g55590,
LOC_Os04g55260, LOC_Os02g50230, LOC_Os11g37730, LOC_Os03g18070, LOC_Os05g46580, LOC_Os02g03010, LOC_Os05g02940, LOC_Os01g60040, LOC_Os12g23700, LOC_Os04g01490, LOC_Os03g21460, LOC_Os10g28630, LOC_Os11g02369, LOC_Os02g47410, LOC_Os03g31740, LOC_Os02g08420, LOC_Os01g37630, LOC_Os02g52160, LOC_Os01g14080, LOC_Os10g37350, LOC_Os03g50970, LOC_Os10g34180, LOC_Os02g01510, LOC_Os06g45184, LOC_Os01g66200,
LOC_Os03g14880, LOC_Os01g05670, LOC_Os02g02890, LOC_Os10g22750, LOC_Os03g44500, LOC_Os02g37480, LOC_Os03g50280, LOC_Os03g21900, LOC_Os04g47690, LOC_Os05g39670, LOC_Os08g31090, LOC_Os11g29340, LOC_Os07g44610, LOC_Os06g27770, LOC_Os07g27810, LOC_Os07g41710, LOC_Os03g55776, LOC_Os08g43620, LOC_Os11g39254, LOC_Os02g03330, LOC_Os10g35810, LOC_Os07g07930, LOC_Os04g01240, LOC_Os03g18850, LOC_Os01g41220

Cell type: leaf epidermis, leaf
Plant Ontology: PO:0006016
